ZNF700 (zinc finger protein 700)
Homo sapiens, ChEA3 tissue library, innate immunity

Content: genes co-expressed with the factor in samples of this tissue

Co-expressed genes (300):
CLNK RP3-415N12.1 CLEC9A RP11-259P15.1 DCLRE1C CYP2E1 AC002400.1 RP11-631M21.7 GPR52 PHB1P19 ORC3 ELOCP19 RP11-578F21.1 FLT3 CRYZP1 ANKRD20A4P VPS45 KCNK12 ATP13A5 YWHAEP7 DBR1 RPL7P25 RP11-330C7.3 CPNE3 H4C10P
RP11-177A2.5 NDUFA3P1 MYRFL AC066692.3 AC068724.1 CTD-2017C7.3 NDUFAF4P4 RP1-131F15.2 ZNF763 RP3-405J10.5 DPY19L1P2 RP11-39E3.4 RP11-8P13.1 RP11-114F3.5 RP11-454F8.2 ALG1L3P KB-1205A7.1 EIF3L FAM170A RP11-972P1.8 RP11-795A2.3 CTC-457E21.4 AIFM1P1 RP4-800O15.3 RP11-795A2.2
AC004941.5 LRIT2 RP5-1106H14.1 AC008264.4 MYBPC1 RP11-293B20.2 MAGEA9B TERF1P5 RP11-77K12.7 CEP128 NOA1 SLC25A15P5 RP11-176H8.3 RPL18P10 HMGB3P22 RP5-1021I20.4 CH507-152C13.4 RP11-382B18.3 B3GALNT1P1 GREP1 COG2 TTC21B FAM32BP HENMT1 SFTPA2
DUS4L RP11-298A10.1 CYP4F62P FMO6P CYP4F60P PDCD5P2 MARCHF10 XXBAC-BPG181B23.6 ARGFX CTB-102L5.4 EXTL1 MRPS31P4 OR7E97P TTLL6 UPF3AP3 CPSF3 RP11-10K17.3 LEAP2 AASDH NPIPB8 GAPDHP62 SPINK2 METTL25 RAD51B ATAD2B
EIPR1 ZNF485 SNX30 HNRNPA1P64 STPG4 RP11-1415C14.3 AL355480.4 CRIP3 FANCM CCDC66 POLD3 RPL7P26 TTC3P1 WRN GRAMD2A AC005086.3 AC016894.1 ZNF816 ENO4 MRPL30P1 SLC29A2 ZGRF1 TACR2 PRIM1 SLC25A20
PFN1P8 HLA-DOB INPP5D ANKRD36C TRGV3 CCDC91 AMD1P3 RP13-638C3.6 DNASE1L3 ZNF227 TRMT2B CFAP20DC SLF1 BIN2P1 RFC4 SPOPL NUP133 AC133965.1 ALG1L2 PEX2 RPL9P30 PAH SHCBP1L TGDS DMKN
CCSER1 RPL29P33 P2RY14 ZC3HAV1L ZNF611 RP11-798K23.5 RP11-151F5.2 THAP9 PRMT6 UPK3BP1 ZNF91 JMJD1C AC007881.4 GTF3C2 ST7 FAM241B AC023491.2 RFX5 CYP4F32P DOCK9 JKAMP HIF3A PPWD1 RPL17P22 MPHOSPH9
GCSAM ZNF141 AC097523.1 CRYBG3 KRIT1 TPI1P3 PIK3C2G HCFC2 NPM1P23 SMIM8 ZNF766 MTERF1 RP11-114G11.3 RP11-995C19.2 NAPSB TES KDM5A ZNF510 RBM14-RBM4 NGLY1 PASK ARHGEF6 PRIMPOL LDHBP1 SAXO6
GNRHR INVS POFUT3 OR6K1P ABHD18 TSEN15 CYP2F2P MDM4 NPM1P37 TAF9BP1 AC004076.7 UVRAG FARS2 TMOD4 PIAS1 SFXN4 ATM RPAP3 SUN3 RTN4IP1 NUP43 PAX4 ANKRD44 ZNF641 FAM227B
RPL29P14 RELCH TAS2R31 ZSCAN9 ZNF655 USP9YP3 ACTR3C CEP192 RP11-798G7.4 YARS1 RAB3IP ALMS1 SP3 LGR6 RP11-195B21.3 MRPS27 CDCA7 SF3B1 RP11-124L9.1 DCPS NKPD1 RP11-570L14.1 CNR2 ZNF780B PLEKHM3
TRAPPC9 ACP7 CYP4B1 RP11-514P8.6 LTN1 MIS18BP1 VPS52 CDKAL1 ADD3 TAF11 RIMKLBP2 XCR1 SNAP47 RP11-266L9.1 GEMIN2 RNF32 RP11-454L9.2 PHB1P9 ZNF839 IQCB2P NOSTRIN MYADML FAM180A CYYR1 LDAH
BTAF1 ZNF555 ARHGEF39 PAN2 RBBP7 RP11-174N3.4 IRAG2 COMMD3 FASLG C1GALT1 USP48 IDE SH2D1A NCOR1 ENPP1 RP5-1028K7.3 SNRNP48 DISC1 RAD51AP1P1 FAM204BP BOLL PRMT1P1 TMEM101 ZBED6 TRBJ1-5
